Organism: Homo sapiens
Source: ChEA3, ENCODE ChIP-seq library
Content: genes bound by the factor in one ENCODE ChIP-seq experiment

Putative targets (1461):
ABCA11P ABCA12 ABCA7 ABCB8 ABCG1 ABHD17B ABHD2 ABHD8 ABT1 ACAP2 ACO2 ACOT8 ACP3 ACTL6A ACTR1A ACTR3 ACYP1 ADAM9 ADD1 ADGRV1 ADIPOR2 ADRM1 AEN AFG2A AGFG2
AGPAT1 AIFM1 AIMP2 AK2 AKAP8L AKR1B1 AKR1E2 AKTIP ALDH4A1 ALDH6A1 ALG10 ALG10B ALG11 ALKBH3 ALKBH6 ALKBH7 AMER1 ANKHD1 ANKHD1-EIF4EBP3 ANKMY2 ANKRD11 ANKRD13A ANKRD16 ANKRD22 ANKRD27
ANKRD39 ANKRD54 ANKZF1 ANO10 ANO8 ANP32A ANP32E ANXA1 ANXA3 AP2A1 AP3B1 AP3D1 AP3M2 AP4B1 APBB2 APOC1P1 APOLD1 ARAF ARG2 ARHGAP19 ARHGAP19-SLIT1 ARHGEF10 ARID1A ARID4A ARID4B
ARID5A ARL13B ARL14 ARL4A ARL6IP1 ARL6IP5 ARL6IP6 ARMC1 ARRDC4 ARVCF ASF1B ASPH ASPM ATAD3A ATAD3B ATF6 ATF6B ATF7 ATF7IP2 ATG2A ATG9A ATP2B4 ATP5F1B ATP5F1E ATP5MC1
ATP6AP1 ATP6AP2 ATP6V0A2 ATP6V1G2 ATP7B ATP8A1 ATP8B1 ATP9B ATPAF2 ATR ATXN1L ATXN2L AURKAIP1 BABAM1 BAIAP2 BAZ1B BBS12 BBX BCAS3 BCL2L15 BFSP1 BHLHE40 BIVM BLOC1S3 BMAL1
BMF BORA BORCS8 BORCS8-MEF2B BPGM BPNT1 BRCA1 BRD3OS BRPF3 BRWD3 BTG1 BUB1 BUB1B BYSL BZW2 C1D C1QTNF6 CABIN1 CABLES2 CALCOCO1 CALM3 CALR CALR3 CAMTA1 CAND1
CANX CAPN15 CAPN2 CAPS2 CARM1 CASKIN2 CASP8AP2 CASP9 CASZ1 CBX5 CCDC12 CCDC148 CCDC159 CCDC162P CCDC6 CCDC61 CCDC77 CCDC85C CCDC9 CCNA2 CCNB1 CCNG1 CCNG2 CCNK CCNL2
CCT8 CDC23 CDC25A CDC25C CDC42EP3 CDC45 CDC6 CDCA2 CDCA3 CDCA5 CDIPT CDK1 CDK8 CDKL5 CDKN2D CDKN3 CDON CDR2 CDS1 CEBPG CENPA CENPE CENPF CENPK CENPQ
CENPU CEP131 CEP152 CEP164 CEP41 CEP44 CEP57 CEP89 CETN2 CETN4P CHAF1A CHCHD2 CHCHD3 CHCHD6 CHCHD7 CHD6 CHD8 CHEK2 CHMP1B CHP1 CIT CITED1 CITED2 CKAP2L CKAP5
CKS2 CLEC16A CLPTM1 CLUH CNEP1R1 CNOT1 CNOT10 CNOT3 CNOT6 CNPY3 COLGALT1 COPE COPS4 COPZ1 COQ7 COQ8B COTL1 COX16 COX6B1 COX7B COX8A CPA4 CPPED1 CPS1 CRBN
CREB3L2 CREB3L3 CREB3L4 CRNDE CRY2 CRYZL1 CSNK2A1 CTNNB1 CTNNBL1 CTNND1 CUL2 CUL3 CWC15 CWF19L1 CXCL8 CYB5A CYB5B CYCS CYLD CYP2R1 CYTH2 DAZAP2 DBF4B DBP DCAF1
DCAF11 DCAF15 DCAF4 DCAF7 DCAKD DCBLD2 DCLRE1B DCP2 DCTN4 DCUN1D4 DDA1 DDOST DDX39A DDX49 DDX59 DDX60L DENND4A DEXI DHDDS DHPS DHTKD1 DHX33 DIAPH1 DIAPH3 DICER1
DICER1-AS1 DLGAP1-AS1 DLGAP5 DMAC2 DNAAF10 DNAI3 DNAJB1 DNAJB11 DNAJB4 DNAJB5 DNAJC14 DNAJC16 DNAL4 DNM2 DNPEP DOCK4 DOLPP1 DPF1 DRAP1 DRC10 DRC3 DROSHA DSTN DUSP10 DUSP19
DUSP23 DUSP6 DYNLT1 E2F1 E2F6 EDA EDEM3 EDF1 EEF1E1 EFCAB11 EFCAB14 EFCAB6 EFNB2 EHD4 EIF2AK3 EIF3B EIF3F EIF4A1 EIF5A2 ELK1 ELMO2 ELOVL5 ELP2 ELP4 EMC2
EMC9 EMD EML2 EMP1 EMX1 ENOX2 ENSA ENTPD3-AS1 EPB41 EPB41L4A-AS1 EPB41L5 EPG5 EPS15 ERCC1 ERCC2 ERCC5 ERCC8 ERGIC2 ERI1 ERI3 ERLIN2 ERV3-1 ESCO2 ESS2 ETF1
ETHE1 ETV5 ETV6 EVI5L EXD1 EXOC4 EXOC6B EXOSC1 EXPH5 EZH2 FAAH FAF1 FAM110A FAM117A FAM120AOS FAM156A FAM185A FAM204A FAM3C FAM43A FAM53C FAM76A FAM76B FAM86C1P FAN1
FANCF FANCM FAR1 FARP2 FASTKD3 FBH1 FBXL19-AS1 FBXO11 FBXO16 FBXO24 FBXO33 FBXO8 FCHO1 FDFT1 FER1L4 FH FHIT FICD FKBP14 FKBP3 FKBP8 FKBPL FLAD1 FLYWCH1 FMNL3
FOSL1 FOXK2 FOXN2 FOXO3 FOXRED1 FRMD5 FRYL FYN FZD1 G3BP1 GABARAPL1 GALE GALM GATAD2A GBF1 GCA GCDH GCLC GEMIN8P4 GET3 GET4 GGA1 GGCT GGPS1 GHDC
GHITM GINS1 GINS2 GINS4 GLCCI1 GLI1 GLO1 GLRX5 GMFB GNA11 GNA12 GNAZ GOLGB1 GOLM2 GOLPH3L GOLT1B GON4L GORAB GPC4 GPR108 GPR137C GPR87 GRK6 GTF2B GTF2IRD2B
GTF3C5 GTPBP1 GTPBP2 GTPBP3 GYS1 H1-2 H2AC11 H2AC12 H2AC13 H2AC14 H2AC15 H2AC17 H2AC20 H2AC21 H2AC25 H2AC4 H2AC6 H2AC7 H2AJ H2AX H2AZ2 H2BC11 H2BC12 H2BC13 H2BC14
H2BC15 H2BC17 H2BC26 H2BC4 H2BC5 H2BC7 H3-3B H3C1 H3C10 H3C12 H3C2 H3C4 H4C1 H4C16 H4C2 H4C3 H4C4 HBP1 HDAC4 HDAC6 HECA HECTD3 HERC3 HES1 HIBADH
HIF1A HINT2 HIP1 HIRA HIVEP2 HJURP HLF HLTF HMG20B HMGA1 HMGA2 HMGB1 HMGB2 HMGCR HMGCS1 HNRNPA1 HNRNPA1L2 HNRNPA1P10 HNRNPAB HNRNPC HNRNPD HNRNPK HNRNPR HOMEZ HOOK1
HOXA4 HRAS HRH1 HS2ST1 HS3ST3B1 HSCB HSD17B12 HSF2 HSP90B1 HSPA13 HSPA2 HSPA5 HTT HTT-AS HUS1 HYCC1 HYCC2 IARS1 IARS2 ICE1 IDI1 IFRD1 IFT27 IFT52 IGF2BP3
IGSF8 IGSF9 IGSF9B IL20RB IL6ST ILF2 IMMP1L IMMP2L INCA1 INCENP ING2 INO80C INSR INTS10 INTS3 INTS4 IQCE IRS2 ISCA2 ISOC2 ITGB1 ITSN1 IVD IZUMO4 JPT2
JUP KANK3 KANSL2 KANSL3 KAT6B KAT7 KATNB1 KBTBD8 KCNAB2 KCNJ11 KCNQ1OT1 KCTD5 KCTD7 KCTD9 KDM3A KDM4A KDM4B KDM4D KDM5A KDM6A KDSR KHSRP KIAA0319L KIF14 KIF16B
KIF18A KIF1B KIF1C KIF24 KLF5 KLF6 KLF9 KLHDC10 KLHL25 KLLN KMT5A KMT5C KPNB1 KRTAP2-4 L3MBTL2 LAMB2 LAMB3 LAS1L LCA5 LCMT1 LDLR LEKR1 LIN37 LIN52 LIN54
LINC00114 LINC00235 LMAN2L LMBR1L LMCD1 LMO4 LMTK2 LNPEP LNX2 LPIN1 LRATD2 LRCH4 LRIF1 LRP10 LRPPRC LRRC1 LRRC28 LSM4 LSR LTN1 LYNX1 LYRM7 MACC1 MACO1 MAD2L1BP
MAEA MAGI3 MALAT1 MALT1 MAML1 MAML3 MANF MAP2K1 MAP3K7 MAP3K9 MARCHF2 MAT2B MBIP MCC MCCC1 MCM10 MCM3 MCM4 MCM5 MCM6 MCM8 MDC1 MECP2 MED19 MED20
MED24 MED29 MED30 MED7 MEF2D MEGF9 MEMO1 METTL13 METTL15 METTL17 MEX3C MFAP3L MFSD12 MIDN MIGA2 MIIP MIR1470 MIR22HG MIR3143 MIR3165 MIR3175 MIR3193 MIR3652 MIR4470 MIR4479
MIR4645 MIR4651 MIR4756 MIR4761 MIR549A MIR583 MIR638 MIR658 MIRLET7A2 MKKS MLEC MLLT1 MMAB MMUT MNS1 MNT MOB3A MON1B MORN1 MOSPD3 MPHOSPH8 MPND MPP2 MPRIP MPV17L2
MRPL18 MRPL28 MRPL4 MRPL40 MRPL51 MRPS30 MRTFA MSANTD4 MSMO1 MSTO1 MT2A MTERF2 MTFR2 MTMR12 MTMR14 MTMR4 MTOR MTR MTRR MVK MXD1 MXD4 MYCBP2 MYH10 MYH14
MYH9 MYL12A MYL12B MYLIP MZF1 MZT1 NAALADL2 NABP2 NAIF1 NAP1L4 NBR1 NBR2 NCAPD2 NCDN NDUFAF2 NDUFB3 NDUFS8 NEAT1 NECTIN3 NEK10 NEMP1 NEU1 NF2 NFATC2IP NFATC4
NFE2L2 NFIA NFKBIB NFKBIL1 NGDN NHLRC3 NHP2 NIBAN2 NIPAL3 NMT1 NOCT NOL6 NONO NPC2 NPHP1 NPHP4 NPTN NR1D1 NR1D2 NR2C2 NR2F1 NR3C2 NRDC NSDHL NTAN1
NUBP2 NUCKS1 NUDT16 NUDT2 NUDT21 NUDT6 NUMB NUP43 NUP98 NXT1 OAZ1 OGFOD1 OIP5-AS1 ONECUT2 OPA1 OPA3 ORC2 ORC3 ORC6 ORMDL2 OS9 OSBP OSBPL1A OSBPL2 OSMR
OTUB2 OTUD5 OXSR1 PACSIN2 PAF1 PAFAH1B3 PAIP2B PAM PAN2 PARK7 PC PCLAF PCLO PCNT PCNX3 PCSK4 PCYOX1L PCYT2 PDCD6 PDCL PDE6D PDE8A PDXDC1 PDXDC2P PDXP
PEBP1 PER2 PER3 PEX1 PEX13 PEX19 PGAP2 PGD PGK1 PGP PHF14 PHF5A PHLDA1 PHPT1 PHTF2 PI4K2A PIGA PIGM PIGN PIK3C3 PIK3R3 PIKFYVE PIN1 PIN4 PIP4P1
PKP4 PLAG1 PLCL1 PLEKHA8 PLEKHH2 PLEKHH3 PMF1 PMF1-BGLAP PMS2 PMVK PNN PNO1 PNPLA6 PNPLA8 PNPT1 POC5 POFUT3 POGLUT2 POGZ POLA1 POLDIP3 POLE POLR1A POLR1D POLR1H
POLR3A POR PPFIBP1 PPM1B PPM1K PPM1L PPP1R37 PPP1R3F PPP2R1A PPP2R3A PPP2R5A PPP2R5B PPP2R5C PPP2R5E PPP3CB PPP6R1 PPP6R3 PPWD1 PQBP1 PRC1 PRDM15 PRECSIT PRELID3A PRKACA PRKCI
PRKDC PRMT1 PROSER1 PRPF31 PRPF40A PRR11 PRR14 PRR14L PRR19 PSKH1 PSMA3-AS1 PSMD4 PSME2 PTCD3 PTEN PTGES2 PTK2B PTOV1 PTP4A2 PTTG1 PUM3 PUS10 PWWP2A PXK PXMP2
PXMP4 QRICH1 QRSL1 R3HDM1 RAB11B RAB28 RAB39A RAB40B RAB40C RAB4B RAB4B-EGLN2 RAB5B RAB6A RAB8A RAB8B RAD51AP2 RAD51B RAD54L RALGAPA2 RAP2A RARS2 RBL2 RBM15 RBM27 RBM42
RBM48 RBM8A RBMS2 RBMX RBPJ RBX1 RCAN1 RCL1 RCN2 RCOR1 RDH14 RECQL REEP6 RELCH RER1 RFC3 RFWD3 RFX1 RFX2 RFXANK RGS9BP RHEB RMI1 RMI2 RMND1
RND1 RNF114 RNF128 RNF26 RNF31 RNF44 RNF5P1 RNFT2 RNPS1 RNU11 RNU12 RNU4ATAC RP2 RPA2 RPL18A RPL22 RPL23 RPL26 RPLP0 RPN2 RPP14 RPP40 RPS12 RPS19 RPS2
RPS20 RPS6KA5 RRAGC RRAS RRBP1 RSBN1L RTN4 RTN4IP1 RUVBL1 RUVBL2 RWDD1 RWDD4 S100A2 SACK1D SAMD4B SAP130 SAP30L SAP30L-AS1 SARNP SAT1 SCAF1 SCAI SCAMP1 SCAND2P SCFD2
SCOC SDF2L1 SEL1L SELENOF SELENOK SELENOO SELENOW SEMA6A SEPHS2 SEPTIN10 SEPTIN7P2 SERPINB1 SERTAD3 SETD1A SETD3 SF3B5 SFN SFPQ SFXN5 SGMS1 SGO1 SH2D3A SH3RF2 SHB SHKBP1
SIDT2 SIRT2 SIRT4 SIVA1 SKA2 SLAIN2 SLC15A4 SLC20A1 SLC25A25 SLC25A28 SLC25A3 SLC25A33 SLC25A36 SLC25A39 SLC25A42 SLC25A44 SLC25A53 SLC2A8 SLC30A1 SLC30A6 SLC33A1 SLC35E2A SLC35E2B SLC38A2 SLC39A1
SLC39A3 SLC39A6 SLC46A3 SLC75A1 SLC7A11 SLC9A1 SMAD2 SMAD6 SMARCA2 SMARCD2 SMPD1 SNHG10 SNHG9 SNORA13 SNORA21 SNORA78 SNORD101 SNORD114-21 SNORD114-22 SNORD114-27 SNORD114-28 SNORD54 SNORD60 SNRNP48 SNRPA
SNRPD3 SNRPF SNX15 SORT1 SOWAHC SP1 SP2 SPAG7 SPATA12 SPATA24 SPC24 SPC25 SPRED2 SPRY1 SPRYD3 SPSB3 SPTLC2 SREBF2 SRFBP1 SRI SRP9 SRPRA SRPX2 SSBP1 SSBP2
SSBP3 SSR3 ST20 ST20-MTHFS STARD3NL STAT2 STAT3 STIL STIP1 STK11 STK17A STK35 STK40 STRIP2 STT3A STX5 STYX SUFU SUN1 SURF4 SURF6 SWSAP1 SYPL1 SYT7 SYVN1
TAB3 TACC3 TADA1 TAF1 TAOK3 TARS1 TARS2 TBC1D10B TBC1D22B TBCCD1 TBCD TBL1X TBL1XR1 TBX18 TCEA1 TCERG1 TCF3 TCP1 TDP1 TDRKH TECPR1 TENT5B TESK2 TFPT THAP9
TIAM1 TIMM17B TIMM50 TINAGL1 TIPE1 TJP2 TLE3 TLE6 TLN2 TM9SF2 TMCC2 TMED2 TMEM129 TMEM134 TMEM14C TMEM160 TMEM161A TMEM183A TMEM183BP TMEM184C TMEM198B TMEM205 TMEM217 TMEM45A TMEM53
TMEM60 TMEM94 TMEM97 TMPO TMPRSS11F TMTC4 TMX2 TMX2-CTNND1 TNKS TNRC6B TOB2 TOM1 TOM1L2 TOMM40 TOMM40L TOP2A TPCN1 TPP2 TPRA1 TPRG1L TPRN TPX2 TRAF2 TRAF7 TRAFD1
TRAPPC11 TRAPPC2B TRAPPC6A TRAPPC9 TRIM25 TRIM35 TRIM45 TRIM9 TRMT6 TROAP TSEN54 TSN TSPAN3 TSPAN31 TSR2 TTBK2 TTC21B TTC23 TTC4 TTI2 TTK TTLL5 TTYH3 TUBB4B TULP3
TUT7 TXNDC16 TYK2 TYW1 TYW1B UBA1 UBA6 UBA6-DT UBALD2 UBC UBE2B UBE2C UBE2F UBE2F-SCLY UBE2I UBE2S UBE2T UBL5 UBP1 UCA1 UFD1 ULK4 UNG UPF2 UPP1
UPRT UROD USF3 USP12 USP15 USP20 USP3 USP36 USP42 USP5 USP9X UTP11 UVRAG UVSSA UXT VAC14 VAMP1 VASP VBP1 VCP VCPKMT VIRMA VPS35 VPS4B VPS72
VRK1 VWA5A WARS1 WASF2 WASH2P WBP1 WBP11 WDFY1 WDR19 WDR25 WDR31 WDR43 WDR45 WDR81 WDR89 WFS1 WHAMM WIPI1 WIZ WWOX WWP1 XAB2 XRCC3 YBX1 YIF1A
YIPF1 YIPF4 YJU2 YJU2B YPEL2 YPEL5 YWHAB ZBTB20 ZBTB3 ZBTB5 ZBTB7B ZC3H6 ZCCHC2 ZCCHC4 ZDHHC16 ZDHHC5 ZDHHC9 ZFAND2A ZFAND4 ZFPL1 ZFYVE1 ZFYVE21 ZFYVE26 ZKSCAN5 ZMAT2
ZMIZ1 ZMYM2 ZMYM5 ZMYM6 ZNF100 ZNF107 ZNF138 ZNF143 ZNF17 ZNF174 ZNF211 ZNF267 ZNF277 ZNF326 ZNF335 ZNF350 ZNF367 ZNF416 ZNF417 ZNF430 ZNF431 ZNF44 ZNF443 ZNF500 ZNF547
ZNF548 ZNF552 ZNF555 ZNF564 ZNF57 ZNF599 ZNF624 ZNF628 ZNF646 ZNF668 ZNF687 ZNF688 ZNF689 ZNF691 ZNF695 ZNF714 ZNF724 ZNF749 ZNF766 ZNF77 ZNF774 ZNF776 ZNF784 ZNF8 ZNF823
ZNF85 ZNF91 ZNHIT3 ZNRF2 ZRANB3 ZSCAN20 ZSCAN32 ZSWIM1 ZSWIM3 ZSWIM4 ZWINT

Experiment (factor, cell type, genome): SP1 HCT116 HG19
